GO term: cysteine-type exopeptidase activity
Species: Macaca mulatta
Database: Gene Ontology annotations
Description: Catalysis of the hydrolysis of C- or N-terminal peptide bonds in a polypeptide chain by a mechanism in which the sulfhydryl group of a cysteine residue at the active center acts as a nucleophile.
Identifier: GO:0070004
Parent terms: is a cysteine-type peptidase activity; is a exopeptidase activity
Child terms with annotated genes: cysteine-type carboxypeptidase activity (3); cysteine-type aminopeptidase activity (2)
Aspect: molecular function
Evidence codes: IEA electronic annotation

Genes annotated directly (3):
- SCRN1 (secernin 1): enables, IEA
- SCRN2 (secernin 2): enables, IEA
- SCRN3 (secernin 3): enables, IEA

Further genes annotated to more specific terms (5):
ACTMAP, BLMH, CTSZ, MINDY1, MINDY2
